Organism: Homo sapiens
Source: Harmonizome dataset PFOCR Pathway Figure Associations 2024
Set type: pathway
Association: protein-pathway associations extracted from figures in published literature
Measurement: association by literature curation

Genes (9):
BAD FASLG GRB2 IRS1 MTOR PDK1 PTEN RICTOR TSC2

Gene list: PMC3128635__F1
RAS signaling to the PI3K pathway (Pathway Figure Optical Character Recognition, )
Study: PMC3128635
Link: https://pfocr.wikipathways.org/figures/PMC3128635__F1.html
